Organism: Homo sapiens
Source: Harmonizome dataset PFOCR Pathway Figure Associations 2024
Set type: pathway
Association: protein-pathway associations extracted from figures in published literature
Measurement: association by literature curation

Genes (12):
ATM, ATR, BLM, DSE, H2AX, INO80, MRE11, RAD17, RAD51, RAD52, TIPIN, TOPBP1

Set: PMC3030971__F1
Key proteins and pathways in the replication stress response network (Pathway Figure Optical Character Recognition, )
Study: PMC3030971
Link: https://pfocr.wikipathways.org/figures/PMC3030971__F1.html
